Organism: Homo sapiens
Source: Enrichr library DisGeNET
Set type: genes associated with a disease
Resource: https://www.disgenet.org

Genes (102):
AHCY, ASAH1, BRAF, BSND, CALCA, CALCRL, CANT1, CBL, CCBE1, CD36, CDAN1, COL11A1, COL2A1, COL9A1, COL9A2, COL9A3, COMP, CTSA, DHCR7, DMPK, DYNC2H1, DYNC2I1, DYNC2I2, EBP, FH,
FIG4, FLNB, FLT4, FOXC2, FOXP3, GALNS, GATA5, GBA1, GBE1, GLA, GLB1, GLE1, GNPTAB, GUSB, HADHA, HADHB, HBA1, HBA2, HBZ, HRAS, IDUA, IFT80, KLF1, KRAS, LARS2,
LBR, LIPA, LZTR1, MAP2K1, MAP2K2, MT-TE, NEK1, NEK9, NEU1, NPC1, NPR1, NRAS, PEX1, PEX10, PEX11B, PEX12, PEX13, PEX14, PEX16, PEX19, PEX26, PEX3, PEX5, PEX6, PEX7,
PIEZO1, PKLR, PLD1, PMM2, PTH1R, PTPN11, RAF1, RARS2, RIT1, RYR1, SCN8A, SEA, SEC23B, SGPL1, SHOC2, SLC17A5, SLC26A2, SMPD1, SOS1, SOS2, SUMF1, TALDO1, TAPT1, TRIP11, UNC13D,
UROS, WDR35

Set: Hydrops Fetalis
